Organism: Homo sapiens
Source: Enrichr library Rummagene transcription factors
Set type: gene sets mined from supplementary tables of open-access papers
Resource: https://rummagene.com/

Genes (41):
REST, PPP4R4, L1TD1, CD200, HES6, SALL2, ZER1, PHC1, LCLAT1, EPB41L1, NOTCH3, INTS6L, CRMP1, ATP1B2, MCF2L, GPRC5B, MTARC1, CA14, NFE2L3, RAMP3, TNIK, CDH6, INO80D, LIMS2, MFAP2,
RNF103-CHMP3, ETV4, PIK3C2A, CHMP3, FKBP5, GCNT2, EGR2, ZNF296, FZD3, PTPRZ1, RHOF, NREP, GDPD2, HESX1, TLE1, GABRB3

Gene set: PMC8390679-41467 2021 25186 MOESM5 ESM.xlsx-SOX2-Unnamed 3 SOX2
Study: PMC8390679
